# hyporeflexia of lower limbs

Organism: Homo sapiens
Source: Harmonizome dataset HPO Gene-Disease Associations
Set type: phenotype
Association: gene-phenotype associations by mapping disease genes to disease phenotypes
Measurement: association by data aggregation

Reduced intensity of muscle tendon reflexes in the lower limbs. Reflexes are elicited by stretching the tendon of a muscle, e.g., by tapping. (Human Phenotype Ontology, HP_0002600)

Genes (12):
- ATL3 (atlastin GTPase 3)
- HSPB3 (heat shock protein family B (small) member 3)
- CRYAB (crystallin alpha B)
- DES (desmin)
- DYNC1H1 (dynein cytoplasmic 1 heavy chain 1)
- HSPB1 (heat shock protein family B (small) member 1)
- DYSF (dysferlin)
- HSPB8 (heat shock protein family B (small) member 8)
- STIM1 (stromal interaction molecule 1)
- GAN (gigaxonin)
- LDB3 (LIM domain binding 3)
- MYOT (myotilin)

Link: http://compbio.charite.de/hpoweb/showterm?id=HP:0002600
